Organism: Homo sapiens
Source: ChEA3 tissue library, lymphatic
Content: genes co-expressed with the factor in samples of this tissue

Co-expressed genes (300):
XXBAC-B562F10.12, AC016716.1, RP5-935K16.2, IGHV3-52, ZNF736P8Y, RP4-791C19.1, SLC25A6P6, RP11-510I21.1, RP11-215G15.4, IGHV3OR16-12, CNN3P1, PTGES3P3, TRAF6P1, AP000721.4, RP11-428G5.4, PABPC1P10, AC020983.5, U91328.2, CH507-42P11.1, HNRNPA1P12, NCAPD2P1, RP11-51L5.7, AC012066.1, SLC25A41, CTD-2192J16.24,
PMS2P11, RP3-514P16.1, CXorf58, DMRTC1, RPS7P14, RNF5P1, RP11-314A15.2, AC007041.2, RP11-435F17.1, NRADDP, NBPF17P, RP1-303A1.1, RP11-466F5.9, TMPRSS12, DDX10P2, UFSP1, RP11-347H15.2, AC019070.1, EFCAB10, JPH4, UBE2L5, FBXW4P1, AC008268.2, RP5-994D16.12, CDNF,
MBOAT4, CTB-134H23.2, ASZ1, RP11-791G16.2, PCARE, EIF2S3B, RPL12P8, CDC20P1, RPS10P3, CHRNE, RP11-729L2.2, GAPDHP1, SERBP1P5, RP11-680E19.1, CIMAP1A, CTB-52I2.4, ZNF101P2, AC018755.16, KCNJ5-AS1, AMIGO3, DMRTC1B, NRL, GAPDHP68, RP5-994D16.11, CTD-2651B20.5,
ARMC3, FAM27E3, IGHV4-28, MSNP1, TAS2R64P, AP3B2, RPS11P6, GOLGA8S, STMND1, LRRC4, IGHV3-72, KCNJ14, RP11-210K20.6, GRAMD4P3, RP11-1348G14.1, RNF39, KRT42P, CCDC38, DNAAF6, RPL21P122, PIPSL, NPR2, IL5RA, EXTL1, LURAP1,
RP11-231C18.3, SRP68, ZNF564, IGHV4-59, RP5-1028K7.3, CA14, CTD-2583A14.10, SPATA20P1, BNIP3P1, CCDC81, RP11-340I6.6, RP11-47G11.2, MTCO3P22, RP1-232L22__B.1, FUNDC1, RP11-463D19.2, LTB4R2, AP002962.1, AC233755.1, RHCE, GPR88, PDF, CTNND2, CYP2W1, SLC22A23,
FAM209A, PPP1R42, RP5-828K20.1, FAM86B1, RP11-196G11.1, EFCC1, GPR173, SPRY3, FGF22, GRK4, CTD-2554C21.1, YWHAZP3, MAGED4, ETV2, PRMT3, HMGN2P15, RP11-613M10.9, MUC20P1, SPATA24, JKAMP, CDH15, RP11-134E15.2, PTH1R, CHGB, TRMT10A,
RPL23AP82, KCNH3, CH17-60O17.5, RPS7P11, UGT2A1, FOXH1, DUOX2, DPP9, TLR8, CTD-2319I12.10, PHOSPHO2, RP11-15G8.1, ABHD5, FOXRED2, RPL7P21, IGHV1-58, MTND4P12, ITGA2B, WNT6, IGHVII-20-3, VN1R1, ZNF324, TMEM108, ZIM3, TMEM63C,
SLC16A5, SLC38A7, TEFM, MRPS12, SYCP1, ARSG, DMBT1L1, CLCN3P1, PDCD6IPP1, IGLC7, DNAAF5, KCNAB1, RIMKLA, SOCS7, TUBB1, GPATCH1, ABCC8, PRG3, C1orf56, AFG1L, BEND3, GPX1P1, PCDH20, BBC3, ZGPAT,
HSPA1L, RRS1, PF4, ATP5MK, CCDC27, FAM110B, GTF2IRD2P1, NIF3L1, CEP19, DZANK1, EXTL3, ZNF133, IGHV4-61, CPLANE2, KIAA1958, INTS5, IHO1, IGKV3D-15, C19orf44, PCDH11X, PPBP, MYCBPAP, AC004386.4, FASTKD4, BAGE2,
HTR7P1, ABCF3, CALML4, ARSB, RP4-701O16.5, FXYD7, TADA2B, BRAT1, CHMP4C, AEBP2, GP1BB, RP4-569D19.5, COX6B2, RP11-1012A1.4, SETP5, SUSD5, RFLNA, SCUBE2, TVP23C-CDRT4, SHANK1, COXFA4L2, SV2C, RP11-77K12.1, PROCA1, LRFN4,
SLC35E2A, AC009060.2, MCOLN1, ZNF641, UFL1, SEPTIN7P2, TEX101, CFAP157, IGHV3-66, TMEM239, MS4A7, KRTCAP3, TBL1X, CFAP92, SWSAP1, LRPAP1, MECR, ZNF625, TSHZ3, JMJD7, ZNF473, PIP4P1, DMRTA1, VSTM2L, RPS4XP16,
ZCCHC3, ZNF229, ALG9, SNTA1, HSP90AA4P, ATP1A4, ARL5C, VPS25, ZNF77, UCKL1, B9D1, KRABD2, MPP4, SDHAF1, TRIML2, ZNF843, SPMIP4, SPHK2, CD163L1, ZNF300, TNPO1P1, KLF15, CHRNA7, CCL24, SLC38A6

Transcription factor: HSFX1 (heat shock transcription factor family, X-linked 1)
